Organism: Homo sapiens
Source: Enrichr library Rare Diseases AutoRIF Gene Lists
Set type: genes associated with a disease
Resource: https://amp.pharm.mssm.edu/geneshot/

Genes (73):
GNRH1, CDH23, DCAF17, TAC3, KISS1, SQSTM1, ERG, RAB3GAP1, SHOX, PTPN11, WFS1, SRY, TNFSF11, ANOS1, USH1C, USH2A, POLD1, HESX1, WNT10A, LEPR, WRN, SPRY4, GNRHR, SOX10, FSHB,
CHD7, SOX9, HUWE1, NOG, SEMA3A, WT1, EDA, TGFB1, TNFRSF11A, PROKR2, CISD2, NUCLEOLIN, TNFRSF11B, LEP, VCX, ATRX, PROK2, KISS1R, DUSP6, ZMPSTE24, WDR11, LMNA, IHH, HS6ST1, LHB,
CHD8, FGFR1, SLC29A3, PKD2, CIC, SCN4A, MYO7A, LRP5, KIT, CLCN1, HBA1, POMC, CRYM, STS, FLRT3, PCDH15, FGF8, PKHD1, TACR3, ARSL, FGF17, IGF1, IL17RD

Gene set: Deafness hypogonadism syndrome
